# verapamil

Organism: Homo sapiens
Source: Harmonizome dataset Guide to Pharmacology Chemical Ligands of Receptors
Set type: ligand (chemical)
Association: receptor-ligand (chemical) associations by expert curation
Measurement: association by literature curation

A racemate comprising equimolar amounts of dexverapamil and (S)-verapamil. An L-type calcium channel blocker of the phenylalkylamine class, it is used (particularly as the hydrochloride salt) in the treatment of hypertension, angina pectoris and cardiac arrhythmia, and as a preventive medication for migraine. (Chemical Entities of Biological Interest Ontology, CHEBI_9948)

Genes (10):
CACNA1C, CACNA1D, CACNA1F, CACNA1S, KCNA10, KCNA7, KCNC2, KCNJ6, NALCN, SLC29A4

Link: http://www.guidetopharmacology.org/GRAC/LigandDisplayForward?ligandId=2406
